# TFAP2A

Organism: Homo sapiens
Source: Harmonizome dataset JASPAR Predicted Human Transcription Factor Targets 2025
Set type: transcription factor
Association: target gene-transcription factor associations predicted using known transcription factor binding site motifs
Measurement: association by computational motif search

transcription factor AP-2 alpha (activating enhancer binding protein 2 alpha). The protein encoded by this gene is a transcription factor that binds the consensus sequence 5'-GCCNNNGGC-3'. The encoded protein functions as either a homodimer or as a heterodimer with similar family members. This protein activates the transcription of some genes while inhibiting the transcription of others. Defects in this gene are a cause of branchiooculofacial syndrome (BOFS). Three transcript variants encoding different isoforms have been found for this gene.[provided by RefSeq, Dec 2009] (NCBI Entrez Gene Database, 7020)

Genes (2500):
TSPY10 CT45A8 GTPBP6 ANKRD11 CT45A7 SPG7 UBL4A LY75-CD302 RORA PXDN SYT7 SLC39A13-AS1 LTBP3 SUMO2 CHD6 DOK7 STK39 NLRP3 STK24 ASMTL SCO2 ANKRD44 MTRR FAM25G SLC25A6
RGPD3 ABR FMNL3 ADCY8 SLC25A23 CT45A10 CSNK2A2 GAL3ST3 PPP2R3B ZNF367 BRD3 KLK6 WIZ SYCP2 LGALS7B NPY4R2 DIP2C CPNE2 SCMH1 DPEP3 GJC2 H4C15 NPIPA2 ARHGAP32 USP48
LILRA6 LRP5 KCTD11 SRMS C1QTNF5 SHC2 PKMYT1 KCNH8 SLC12A7 FBXW5 CORIN ERLN LMBR1 GRIK4 NDUFAB1 PRR20E UBE2Q1 BACE1 DNMT3A AMFR ZFTA HTR1D USP32 PRKCSH LRIG1
GRID1 PPAN-P2RY11 CEP104 REPS1 CBFA2T3 ARPC4-TTLL3 SPIB CRTAC1 PDS5A TNNI3 SEC14L2 NPPC RBM14-RBM4 SHISA2 PWWP2B TMC4 KLHL21 NOTCH2NLB PIGZ FUOM KANSL1 ALPP EPOP PRICKLE1 CACNG6
TRPV4 WNT3A LRRC75A LYNX1 INPP5A SPIRE1 RPH3AL ITPK1 CLSTN1 CNIH2 PNCK DLG5 RBMY1D PXMP2 FGFR3 DRC4 ZNF362 NHLRC1 DNLZ INHBB KLF16 DVL1 RNASET2 HNRNPC EFS
PHF21B UNKL DMTN ARHGAP21 MDK RHOD AMH AEBP1 PRKCA C1QL1 CYP46A1 ANKRD13B WIPF1 INTS12 CYB5R3 CERS6 TCF20 BRD1 SHROOM1 MARCKSL1 NR2F6 GNAQ EPB41L4B GPR153 PARD3
BCL11B H3C7 RBM15 FAM89A CFAP90 CDAN1 CYBA HERC3 SNED1 VAV2 MAFA SLC22A23 GDNF SLC39A4 LMF1 WNT7B LYNX1-SLURP2 ASPNAT HCN4 TNFRSF25 PHYKPL SLIT3 ARHGAP39 KMT5B SYDE2
MFHAS1 SOS2 NINJ1 JUND NANOS1 ATP2A3 CDYL2 PIEZO1 RGS11 PITPNA SLC66A2 PANX2 CELSR1 MED16 ELAVL3 ZFPM1 ZNF318 TTC7B KCNN4 MRPL14 CYTH1 RFLNA VSIG2 CCM2 NTAN1
SOX8 TMEM52 LMNB2 MMP28 CNRIP1 PACSIN2 NAPSA NBPF10 FASN BEX2 CYS1 CD248 OPN1MW3 LLGL1 CERS1 C8G RPS6KA4 TERT EXOC3L4 DIRAS1 BEND7 TGFB1 PRPH2 RCAN1 TXN2
FKBP1A JAK1 ENTPD8 UNC13D AP3D1 NAPB MSANTD2 PSMG2 KRTAP5-11 IRAK1 EPHB2 GALNTL6 ST20-MTHFS NOC2L H3C13 SKI CMIP N4BP2L1 RALGDS TDRP TBC1D24 PPP1R9B TMEM200C SHISA8 TNFRSF13C
ZNF768 INO80D TRIM47 ABCC4 SFTPA2 SCN5A TAS1R3 USP25 TMEM59L ITGA11 EGFL7 SLC22A31 LONRF2 CTU2 SYNE3 SLC12A4 STX2 IRF2BPL PGP PCDHA4 ZNF746 PHF2 ASCL2 CELSR3 PVALEF
KLHL17 ADAMTSL5 SIGIRR TMEM54 MCM7 TUBB4A TCF3 SDC3 INPP5E GAB2 TMEM215 PRDM15 C1QTNF12 FGF4 SAP25 TSPY8 TSPY4 TSPY9 DGAT1 FAM171A1 TMEM271 FANCA COPZ2 ICOSLG CCDC169-SOHLH2
UCKL1 PTPRS ESYT2 EEIG1 CARD10 CCNK MYO1E DCHS1 NETO2 SCGB3A1 IGSF9B CD99 LRFN1 CLCNKA PGBD5 PCBP3 NAA10 ZBTB7A SKIL PFKL ZG16B EHMT2 ASPG METRN LRRC23
ZNF598 RNF166 AURKAIP1 IQSEC1 PDXK SCGB1C2 TNIP2 CBX6 TMSB15C ATP6V1E2 CD151 ACTR1B USP12 PITPNM2 ZBTB46 HRURF ABO DNAAF3 KCNG3 PRR18 RIPK4 TP53INP1 CTAG1B ANKRD63 RNF157
CNN3 CSTB NFYB ATG9A PRKD2 PNMA3 PHACTR3 PTGES2 MYL11 LYL1 IFT25 COMTD1 GPNMB PEMT GRB10 MAPK3 CDC42EP5 CNKSR3 ZCCHC14 ADAMTS2 FSCN2 NRTN SOCS1 ARHGAP4 NTN4
PLXNB3 FAM217B ADGRG3 MAMDC4 NPW GRAMD2A STKLD1 PPDPF CAPN15 ARHGAP30 TNNI2 CLIP1 NHSL1 GSC2 TTC9B ELAVL1 SOWAHB HHEX LMTK1 CHSY1 KNDC1 FRAT2 CREB3L4 ADCY5 LRRC41
PYCR1 CCDC106 ZNF32 HCN2 CDH22 TOX2 CCDC85C SLC52A2 MINDY4 GIT1 MRPL40 CATSPERZ PRSS21 FBXL14 NCS1 NCOA3 JPH1 NTN1 EML3 FYN CPLX1 VEZF1 TSTD1 LOC102724428 SLC6A4
MEX3D MROH6 CPNE7 COL5A1 GALNT9 FAM181B NPTXR JAG2 C2CD4C ZNF787 RFNG PDE4C LHB IGFBP7 LRRC26 SLC2A6 TBXA2R PSME4 AK8 PRSS12 NADK2 PHKA2 WNT11 CASKIN1 BRF1
C2CD2 USF2 MRGPRG KAT6A PLPPR3 ABCB10 DUSP7 HRH3 RPL15 FAM78A GFUS FBXW7 GBA2 NYAP1 MORC4 CTAG2 PAXIP1 ZDHHC14 NPFFR1 BARX1 KCNK12 MMP1 NKIRAS1 SURF4 NKX2-4
RBFOX3 PROB1 TANGO2 CLEC14A MAPK12 GOLT1A NIN SHOX ADAMTS8 A4GALT SH3RF1 NKX6-2 LRRC45 NACC2 CCNI TGFBR3L MICALL2 HNF4G ZFTRAF1 CDON NANOS3 MTA3 CARS1 MOXD1 ZNF652
IGDCC3 RDX TFRC MAPK9 RAP2A ABCD1 ADI1 AKAP17A MAP6D1 PUS7 TRAM1 RIMS4 ANKRD16 PPP1R3G LRRN2 CT45A5 BEGAIN CKB LRP11 LAMA5 CHCHD10 TUBB4B GLUL PRKCZ UBE2S
LNX1 BHLHE23 BTBD7 FGF3 PPP1R14A TMC6 RBM24 MTUS1 HOXD9 JAG1 EIF4E3 RAB11FIP1 CORO2B VPS16 CCDC40 ANXA11 CEBPD MAP3K15 LONP1 ADSS1 MYO1D ABLIM1 MXD3 ADRA2C SH3PXD2A
GET4 FGFR2 MTMR12 TMEM132D MUC5B AMIGO1 DACT2 FLT1 RTN4RL1 IGLL1 ARVCF AP5B1 SLC38A1 HCST ADCY9 CDC42BPB UNC5A SLC35B2 MAN1A1 MMAB SACK1C ZMYM2 EVPL GNPTG TPGS1
TBC1D9B FAM135B SBNO1 INSR COMMD3-BMI1 LEMD2 PPP1R13B CCDC69 TLE7 DMPK DGCR6L KCNAB3 TMEM158 MELTF SBK2 PTK6 KYAT1 GAS7 CDHR5 MXRA7 JMJD8 LPIN2 SLC35E2B GCH1 TMEM229B
ADIPOR1 ALPK3 USP6NL FBXL16 EFNB2 CDK4 SELENOO ADAP1 NOL4L PCSK7 YBX2 DMWD IGF2BP2 MNX1 SLC9A3 PGGHG ANHX RNF130 RNF126 TBC1D10B BICD2 INS-IGF2 RAPSN SPI1 MCRIP2
CADPS CHRM4 LY6H AJUBA KDF1 ZNF777 MAP3K9 BOLA2B FIGNL2 NPTX1 APRT ZIM2 PEG3 MCTP1 BTG3 CHKB DESI2 PIEZO2 POU3F1 ALS2CL PIP4K2B DNAJC11 RAPGEF1 ZBED4 MAP3K2
FOXD2 SHANK3 SLC24A4 HAPLN3 ARID4B TWIST2 ZNF496 NR4A2 FKBP8 LAMC1 FLNC RUFY2 FTCD EGLN3 ASAP1 PTPRN2 EMILIN3 FAM174C PPP6R2 MPP3 CYP2W1 VDAC1 ANKZF1 BTBD6 EPPK1
WDR1 DFFB PLXNA3 RMDN3 SAMHD1 EFNA2 KRTAP2-2 AXIN2 VEGFB DPEP2 FZD9 FEM1C HES6 TBC1D20 PKNOX1 CABLES2 CHST1 IL11 DUOXA1 ACSF2 CHPF SLC44A4 RRP1B SERPINE2 IGFALS
DALRD3 NCOA2 RETREG1 KIAA0753 TXNDC17 C1QL2 PLCXD1 GLDN COPRS FAM9C XPO6 CDK2AP1 HACE1 SPSB3 LHX5 DYNLL1 CTAG1A AGPAT3 CTSZ GPSM1 TRIM6-TRIM34 DBNDD1 ARHGAP22 KEAP1 CDH15
TGIF2-RAB5IF RAB40B RNF228 PNMA6A ARL4C SLC38A10 NTF4 DCUN1D2 CLTB NSMF ABLIM2 HMX1 ABCA3 ANK3 UNC79 SH3BP2 PDZD2 PRDM4 SLC16A3 NRARP ANKRD10 WEE2 DENND11 POLGARF GATD1
ATG9B FZD8 ABCB9 RGS7 POC1B-GALNT4 SMARCD2 AGMAT PRTN3 MRPS24 PTPRA SEPTIN1 ESPN FGF19 JAKMIP1 B3GNT9 DNMT3L BAD MED15 FAM78B NFATC1 TMEM129 KLF3 COL18A1 BRD4 MTCL2
CADPS2 AQP12B ACE ONECUT3 TFCP2L1 SMIM1 ETNK2 ERFE OPLAH KIF13A UXS1 PKD1 TRANK1 DIPK1C NUP210 PKDREJ B3GALT6 KIAA1549 BMP7 B4GALNT4 PDGFB SLC15A1 GPRIN1 SLC25A22 POGZ
MYO5B TLCD2 RASGEF1C STAU1 RPS6KA5 PTF1A TBX6 ANPEP PMEPA1 RASGRP2 SH3KBP1 KIF17 SIGLEC10 ADAM19 ENTPD2 TCF24 CD24 EPOR SOX18 NRCAM MAP4K2 ARFRP1 BRMS1L SH2D3C FANK1
DHX32 KMT2D POLR2J3 DTNB LINGO3 DPF1 SLC2A4RG FAM131C HELZ LAD1 TSR3 SLC27A5 ABCA2 IRX4 SDC1 TYSND1 SRRM2 SMIM32 CTDSPL NANOS2 CUX2 WRAP73 SYNC ZMYM5 CCDC33
RANBP9 B3GAT1 RIN3 GPHRA FNDC10 ERICH1 HYCC1 NKX6-1 TMED7-TICAM2 LATS2 SSH3 RAI2 METTL26 ZNF160 NOXA1 SH3GLB2 SCRIB CARD19 HR SPDYE10 CCDC187 FBLN2 DDHD1 MYOG CRYBA2
TANC2 RNF103-CHMP3 ELOVL2 CTRB1 TMEM243 SFTPC KIF1C PABPC4 MRPS34 PRR35 TSEN54 AFAP1 CENPV OBP2B BTBD2 PURB ADGRA3 RNF217 QTMAN SCUBE1 NCBP3 SETD3 DSC3 SHROOM2 SLC30A2
SLC49A3 TEKT4 INS FBH1 FYCO1 ACSL1 RSF1 AAMDC RAX CTNND2 HSPG2 NECAB2 AHNAK2 RNF223 APBB1 PKP3 BLMH NPIPA6 SLCO3A1 PRR22 SOX7 KMT2C ULK2 ALX3 ARHGAP17
HES2 ZFR RNF213 HID1 THEM6 PLA2G4D ARL8A WDR86 CYB561 NID1 VSX1 MUC6 ATP2B4 HAND2 PLIN4 SAP130 HACD1 DNPEP NLN BRME1 TSPEAR PIM3 CIZ1 GPR155 IQANK1
MLXIPL LIMD2 CFAP410 LHFPL3 TRABD2B TBC1D3G DUT-AS1 PARD6G HMGN1 OTUD7A SLC34A3 RIN1 RASA3 SH3GL1 ETF1 ICAM1 LRPAP1 WNT7A RBMY1B KDELR2 FAM193B TAF4 CREBBP ZXDC ZNF236
MAPK11 CLASP1 CRMP1 UCK1 POLD3 BRAT1 RNPS1 ZAP70 FGD1 GSDMD IRX3 IRF2BP1 CELF5 ZNF335 CITED4 CLPX RGS10 TEDC1 AGBL4 OVCA2 AGO2 UBQLN4 CALML6 MYZAP FEV
SLC9A7 ROGDI PLEKHH3 GSR ACYP2 ERICH4 ADAM8 KCNK9 CEND1 TLCD4-RWDD3 KCNT1 POLR1D NAT14 ZNF629 ANKMY1 TET3 PTRH1 E2F1 RGL2 FAM53B RSPO4 CHST3 ATP8B1 CHN1 GUSB
GIGYF1 VPS54 ZNF395 KLF14 MICAL3 CCDC154 CHRND PPP4R1 TLCD3A MVB12B KRTAP10-11 PYGB NTSR1 IGSF3 IGFBP4 DOC2B SMAD2 BICDL2 FLII TRMT61A ZFAND5 GCN1 MGAT4B AIFM3 RAP1GDS1
FOXL3 SF1 DCST2 CASP6 RIMS2 SMCO4 SRSF12 HOXD10 POLR2L SUSD2 ATP9A MPC1 ARHGEF16 DENND1A WNT4 RCAN2 EBF4 MYH9 TMEM179B TNFRSF4 TPTE2 TIGD5 TRABD SND1 TMEM120A
EOGT VSTM4 KMT2B INSYN2A MAFK MNT GALNT18 COLEC12 RTL6 RBBP7 STAT3 ZHX3 MESP1 LCORL PLEKHA7 CT47B1 LINC02762 PRKX PGF NFKBIA TXNDC5 PDPK1 SERGEF TAGAP PPP1R14B
TCEA3 MOCOS CDKN2D ATP5PD ELOB MMS19 ANKS6 DENND5B FZD5 SUSD1 GPR157 GLIS1 ABL2 GAB3 NOTCH1 POLDIP2 VMA12 WTIP KRTCAP3 SLC12A8 MROH1 ZBTB26 GSTZ1 POMT2 ZNHIT2
SNTA1 LCNL1 PLD2 B4GALT6 RHBDF2 GRIK3 LPCAT1 PLPP7 KRT17 ADAM33 OBSCN IL10RA TMIE DCTD SAMD4B DCAF5 DDN NPRL2 CTSD RNASEH1 TSPAN31 GFI1 SYT2 MRPL41 SMIM10L2B
STAC2 RAB20 SRPK3 SPAG9 ELL RBMY1J ABHD15 CD93 EXD3 ABTB1 MISP NIPAL2 CCDC71L SMG1 TMEM187 RNF208 TLL2 ROM1 RNF103 ZNF469 CD79B LIPT2 GNG13 ZSCAN22 INCA1
ATG4B THAP4 SLURP1 ZNF513 RAN PTGIS BNIP3 PCOLCE2 HSD17B4 PITPNM3 RBPMS2 FRMD3 PTPRT SSBP2 TCAF2 DPH7 KLF12 REXO1 LZTS3 TUBGCP2 CAMTA2 SMIM29 CACNA1B RFFL YDJC
EZH2 ADCY6 PARD3B RAB6B PHGDH ANXA8L1 UQCC5 CALHM2 DEAF1 DUSP8 ABHD3 GAS6 PPP1R12C FAM47E-STBD1 PRNP COPS9 TACR1 RAB4A-AS1 SLC66A3 TRPV3 TCFL5 TTC13 RGS9BP MCRIP1 PTGDS
FAXC PPM1J DUS1L EVA1B CDIP1 NTN5 SYSRN EPS15L1 TAF11L7 RNF214 ZNF641 PER3 SLC26A1 MAGEL2 SLC2A1 SHARPIN GPR20 CT47A7 GTF2IRD2B FZD10 RRM2B NPIPA8 SEC61A2 PPHLN1 NKAIN2
GFOD1 OSGIN1 POTEF BUB1B-PAK6 SLC13A5 E2F2 KLF15 DOCK6 TUSC1 MAP3K10 DCST1 EPB41L2 SPPL2A SCT HAGH TLE5 ARHGEF3 SH3BP4 PPM1F SGPP1 HOXA13 FNBP1 RAB11FIP4 TRIM33 PPIC
ENTREP2 FAM246A HSD3B7 AQP12A RADIL CUL3 KALRN TTC16 NDRG2 WASF1 HACD2 DUSP3 FOXQ1 INSYN1 GPR156 ILKAP RNF212 MOB1A DEXI TCIRG1 PRPSAP1 DENND6B AGPAT2 TMEM237 MCOLN3
GMFG COL4A3 MEF2D GPR143 LAMTOR2 CGB1 KCNQ2 LEP CACNA2D3 PROK2 ZFP36L1 SLC46A2 ADAM12 NRP1 FGF22 MAP4 TRAPPC14 MAP7D2 ANKRD39 MATN3 UCN RBBP8NL ZNF653 ADD1 SFMBT2
CAMK1D LOXL4 LCN2 ZXDA SLC6A19 STIMATE STIMATE-MUSTN1 INTS15 MYL9 TESC GATA5 PPP4R3A RNF149 KCNH3 KCNH2 MCAM WDR53 S100A9 UBTD2 MSL3 EPHA2 PRKCQ ZNF639 ADAM17 STOX2
GAS1 TSPAN32 MCF2L2 ADGRA1 NUP43 SLC16A8 GPX1 FASTK LCN10 PRSS50 FBXL15 MSX1 TSPY2 BATF3 NES ELAVL4 ECHS1 HOOK3 IFITM5 PREX1 CAMKV NCOA6 RNF141 LY6L SHISA6
NPTX2 RILPL1 CDKN2A SLC9D1 PLEKHH1 NUAK1 TPTEP2-CSNK1E TMUB1 TMEM250 LRP12 NCAPD3 DECR2 H2AC11 CLDN9 AUP1 UBE2N CYP2R1 LGALS12 SGPP2 OPRK1 CTCFL RRBP1 L1CAM KCNK7 PPFIA1
MMP23B RILPL2 RBFOX2 MMP24 CHST8 ABHD12 SLC25A1 CERK TTC28 ADORA2B LIN9 CT47A1 CT47A11 TP73 IL20RA CTNNAL1 DGKE URGCP-MRPS24 AKAP8L PDGFC ZNF704 HMGA1 GRHL1 YAF2 ZBTB12
TRAK1 IER5L DRAP1 EZR CCDC93 GRIN3A MAFG C1QL4 PCYT2 TMBIM6 VSIR SPNS1 SLC38A3 WDR59 PAQR6 BIN2 IFFO2 SCRT2 FAHD1 TMEM150A CRIP2 DUSP15 SLC33A2 CACNG7 ACVR1
DUSP12 RTKN MXD4 UBE2G1 KL BNC1 PABPN1L PWWP2A DAAM2-AS1 RC3H1 PHLDA3 TSPAN9 ARF5 CAMK2N1 MOGS DRC5 MAD2L2 CASTOR2 ACBD6 MRPS26 ICA1L FOXO3B LRFN4 SYT6 COTL1
BIRC7 IHH UBALD1 RAPH1 NECTIN4 SNAP91 DNER MCIDAS NCOR2 ZFAND2A LMF2 SLC25A29 CCDC78 MDGA1 TASOR TCEA2 KIF21B USHBP1 TBC1D10A SHCBP1L SACK1E LRRC27 NGB MYO5C SF3A2
BEND3 SVIL AKR1B1 PIP5K1C PACS1 LRRC4B ERO1B RGMA SLC75A1 LRIG3 PRR5-ARHGAP8 BMP1 PCSK4 PITPNM1 GBX1 SIAH2 HS3ST3A1 SSTR5 BAIAP2 CMTM4 KCNH4 SESN1 CEP57L1 ISM2 IQSEC2
PRDM5 BIN1 MYDGF ISM1 CYREN TRAF4 SIX5 RBM38 MAP2K2 VPS9D1 SCAF1 KCNB2 TLE1 PRICKLE2 ZNF77 FBXO32 RCOR2 STRN4 HBA1 SUN1 IFNGR2 SPON2 BCAP31 NUDT18 CDK5R2
KIF21A TMCO4 NUDT1 MRM2 ADGRG2 SLC6A6 CASZ1 FZR1 ACOT7 CBLN1 HBA2 ATAD3A LTF HTR7 NPC1L1 NRBP2 SPG11 ZNF516 D2HGDH RASGEF1A SHISA7 ZNF438 PPP1R13L SLC25A51 ANKH
CAMK1 ACTR3C VPS26C PYGO1 ZSCAN29 KCNJ4 SPRY4 DPF3 ANGPTL2 CD63 SAMD14 KCNH1 GNPNAT1 NELFA SCGB1D1 SMIM22 SEPTIN12 HSPB6 MTMR10 BRD10 BGLAP AVPI1 ELOVL1 EPS8L2 CPA1
GSG1L ACD TRIM52 ZNF329 MFSD6L PPTC7 ZNF248 R3HDM2 ATXN2 LRRC14B GJD3 KDM6A PTPRK SHANK1 NRG3 ANKRD9 MAN1B1 TGFA PIGQ NHLRC4 UNC119B KRT78 CTXN1 CRLF1 PXDC1
ARL17B CENPT SRCIN1 IRF2BP2 HECTD4 MEIS3 ARV1 MACROD1 PRXL2B PRAF2 IGDCC4 DGKI NPDC1 MAN2C1 FCHSD2 KLF13 ABTB2 UHRF2 PPP1R35 PDLIM7 JOSD1 NTN3 HS3ST6 CTBP1 HAPSTR1
LGI3 ABCB6 ACAP2 CUEDC1 ZBTB45 NOXO1 ATP7B ENKD1 C1QTNF8 REST FBN1 IL15RA TULP4 ADAMTSL2 MMP17 PDZD8 SAMD10 PPP1R3E PRR5 UBXN6 SPATA2 FGF18 PDZRN3 VCP CDT1
CPQ MYBPC2 MRPL38 ARRDC1 PROKR1 JAZF1 LATS1 DNM1 LRIF1 UFSP1 PHIP KCTD1 HIPK2 ING3 RNASE3 CBX7 SEL1L2 MYORG TMEM178B ARFGAP1 TVP23A GJA3 GATA2 STK10 FLNA
CLCN7 KCNQ3 REV1 UPP2 MBD3L1 INSM1 GOT2 NEMP2 HCFC1 RHBDF1 TARBP1 NUDT8 NR0B1 AKAP8 LOC102724560 ERAP1 FAM219A EEF2KMT HECTD3 KCNK17 KCNB1 UROC1 IGF2 TVP23C-CDRT4 CCNQ
ZNF511-PRAP1 FNDC11 EMX1 CIB1 BOLA3 BAHD1 H6PD ACTA2 PBX3 GSPT1 GABBR2 CD59 ZNF443 FA2H FRMPD1 NDUFA10 RPRML HSBP1L1 GRSF1 SNAPC4 GNG14 PDLIM3 UBE3A ADCY4 MFSD2B
DPYS RUFY4 ADSS2 LRRFIP1 SERF2 PRKCD PTPMT1 TTLL9 ELFN1 FKBP10 B3GALNT1 DOT1L ITGA5 CEP43 SAE1 ARFGEF1 NEURL2 ADGRD2 CABP2 LY6D LRRK1 FSTL4 ABCC8 AKT3 SOX12
GKN1 PHTF1 HS6ST1 H2AX ZNF524 PEX10 MARCHF3 RARRES1 TPSG1 SEMA6B PHLDA2 NPLOC4 ELF4 NOVA2 ITGA8 NME3 SLC1A2 PTPN3 PALM2AKAP2 SRD5A1 NSUN2 TGM1 COPG2 CTDSP2 TIMM10B
ARFIP2 SOHLH1 BPNT2 CCDC8 LCK TADA3 SCYL3 CCZ1B RANBP3 TCF7L1 HOMER1 PRAG1 LGR4 PROSER3 GALNS CTSF VPS37B PLPP4 NCKIPSD CGB2 CMC4 TTLL10 PLCB3 B4GALNT1 ORC6
ST8SIA6 GCSH ZNF70 SLC16A14 POU6F1 FAM120A DAGLA MTA1 DYNLT4 HES5 HELZ2 ATL3 MMP15 ACTA1 CROCC2 FLT4 NEUROG3 CD99L2 TBC1D16 CFAP99 TBC1D2B SH2D7 CPTP NRL ANKRD23
VSTM5 HSF5 TUB MMP11 JMJD7-PLA2G4B TMEM229A PARP10 MAGEA10 SLC25A37 CD46 SFMBT1 SLC25A34 ADCY2 MAP3K14 ONECUT1 CFDP1 FAM110C HCN1 HSF4 KPNA4 UCHL5 IGFBPL1 OXCT2 DHRSX KIF19
PDZD4 DMAP1 GGACT AKIRIN2 PLEC TBX2 TFAP4 SACK1H PROC GOLGA8A USP39 ANO8 ASAP2 CASKIN2 SEPTIN5 BCL2L1 COPS7B ACVR2B MEGF6 POLD4 ITM2C CELF3 CT47A4 CT47A3 CT47A2
CT47A9 CT47A8 CT47A6 CT47A5 CT47A12 CT47A10 LSM14B KATNBL1 ATAD2B SH3D19 LRRC71 DUSP5 TNFSF13 CNOT6L PKDCC HTRA2 RIMBP3C RIMBP3 P4HB VENTX LMNA MEX3A MLLT6 AFG3L2 YTHDF1
ANKRD13D NAP1L1 FLOT2 POLE LRRC74B ZYX KLRG2 LRRC4 PLA2G3 SRRM3 MBOAT7 EEA1 GAREM1 PEDS1 BLACAT1 ZNF280B NCAPG2 FERMT1 CCDC24 PITX3 ATE1 LONRF1 SKAP1 DPYSL4 SATB1
WEE1 AGO4 GNG4 FOXI3 POU2F2 SKIC8 SEL1L3 MLLT1 EPHA6 SALL3 PSD2 KCNMA1 PLA2G6 TBCD SIX2 SS18L1 OTUD4 CHADL RASGRP1 SLTM COL23A1 GREB1L SORCS2 CBX4 ARHGAP20
PGAM4 SAMD4A PPM1G MZT2B TCF25 TSEN34 PRIMA1 DHH SBK1 HDAC4 ACTL7B CBLN3 FUT1 FGF21 MAPKAPK2 PTAFR HNF1A SCRT1 TNNT3 MIB1 ACP6 ASTN2 XYLT1 MEGF9 VAMP5
FAM163B NUDT19 ANKRD33B NKX3-2 ZNFX1 VWCE DPP4 P3H4 NRAS SHISA5 BNC2 CCNP DIP2A CA2 DNAAF2 LETM1 METRNL POMGNT2 P3H1 CLDND2 FSTL3 ATP8A1 WNT10A UGDH MRPL36
FAM131B VARS1 CFAP97 NOM1 SPNS2 H1-0 REEP1 CAMK2D MTOR ENPP7 KDM2A RBM20 MRPL34 OR2V1 CPSF7 SDHAF2 HOXC9 SLC16A11 CDH24 ASPH CD58 DCXR TMEM82 XIRP1 TM9SF3
SFRP1 ECE1 TLR9 SEPHS1 ISYNA1 HRAS JUP ZNF41 PLLP APPL2 HLCS REC114 SACK1F PRSS41 MPPED1 LDLR DPAGT1 TRIP6 GRB2 FAM86B2 MKRN1 ARMH3 FOXP4 FBXO36 CRYBG3
MPST HNF1B ANKRD36 EEF1D SLC35E4 CRHR1 SEC16A ATP6V0D1 PCED1A CCSAP OPA3 VPS35 SYNJ1 QRICH2 ANKRD29 UBTD1 PTPN7 TTC39B IGF2BP1 EPB41L3 ABCA5 KMT2A PCDHGA5 CEP112 JMJD4
MSI1 SMCHD1 ANKRD50 KDSR TRIM65 DTNBP1 PAXBP1 SLC27A6 PLIN5 ZNF16 HAGHL SPEGNB USP24 TWF2 UBE2O TMEM171 SMARCC2 LRRC42 ISCA1 TSPAN10 NOTUM MCFD2 RGS17 ST14 TANK
C1QTNF6 NICOL1 VWA8 POFUT2 MFAP2 LGR6 CISD3 SRD5A2 TPPP NKX6-3 SNX13 INTS11 GINS1 TMEM42 CATSPERQ FYB2 POLN HAUS3 COL13A1 ZER1 RYK ALG12 AUTS2 TLX2 PKN1
GPC1 SLC6A8 GSK3A LRATD2 CAPN5 WAPL RNASEH2C ECI1 SOWAHC GCLM HFM1 SESTD1 TENM1 RICTOR PDE6B CYFIP1 TARS3 NUDT22 ANAPC1 ADGRL1 BAZ1B DDX6 ANO4 ANKRD37 RNASE12
PLEKHN1 CNBD2 MYO10 SGMS1 PLEKHD1 FKRP FBXO30 HHIP ZBTB44 CLTCL1 TMEM221 TNFRSF12A LZTS1 GOLGA3 STX1A RHBDL1 PBX2 SERINC5 FAM193A PEX2 SIPA1L3 ARPIN-AP3S2 GRIN3B KCNMB4 WNT9A
FYTTD1 SLC4A1 ATG16L2 ZFYVE28 APEH CHORDC1 SYT3 DDB1 KRI1 SPTB FOXE1 SIK3 TENT5C AP1S2 CALML5 CLCF1 CIMIP2C FAM110D TAF9 AK6 CPEB3 PAEP ANO10 CTXND1 FAM110A
ZCCHC2 TSSK3 AP4M1 PSMD13 SIRT3 ACBD3 AP1B1 TGFBRAP1 EBF3 PPA1 KCP ADA RDH14 GUCY1A2 TCAP MFSD12 KANK4 RDH10 DMRTA2 DSTYK GPR12 SPESP1 TMEM210 BCL9L SFXN4
CACNA2D1 HPN TRIR STRBP TSPAN17 FADS6 CLUL1 CCDC71 PAWR AIFM2 ISG15 SLC29A2 MSRB1 FBXO31 ATP2B1 ENOSF1 FOXJ1 SHISAL1 GAK HAUS7 SCAI HGFAC ABHD14B FBXO44 GBX2
KCNA3 SLC25A13 KIAA0040 EGR4 TCF15 CDC40 NSMAF LYPLA1 CHEK2 DNASE1L2 TEX30 BCL2L10 GBGT1 TSSC4 PPP1CA DENND2A CASK ZSWIM6 PTBP3 PI4KA GTPBP3 CABP7 DONSON TMEM9B MUC5AC
ASB6 HHIPL1 SLC2A13 CD8B2 PPP1R3B EGLN1 OMA1 B3GNT8 TEKTIP1 C1QTNF1 SMIM44 MAB21L4 PDIA2 DDX54 CHST10 RAPGEF5 PTPRN ALDH4A1 RPLP2 SORT1 MYCL NDUFB7 SBNO2 PRICKLE3 STX16
CHMP1A SPATA33 NALCN JSRP1 ARHGEF10L CDC42BPA EPS8L1 FRMD4B SLC17A9 COMMD7 CGREF1 ACO2 SRPK1 ZNF853 DRD1 UNC93B1 STXBP6 NKAIN1 CBX2 FSTL1 MYSM1 DOCK9 METAP1 AK1 COL9A3
PAX9 GNA13 TNFRSF14 CCDC197 SLC25A47 KIAA1614 TMEM161A SNRPD2 KCNJ5 PPP1CC RBPMS CDK17 MYO5A TSC22D1 KPNA3 DIDO1 LRRC47 PITX1 DIAPH1 NOTCH3 ADAMTS7 TP53I11 ARHGDIG SNX19 PEX6
DHX15 WDR27 TMCC3 KLHL30 MAP1LC3B LOC102724652 FAM107A WNT6 ENAH MACROH2A1 ACP4 KIF3A ITIH3 FAM86B1 TRIM7 CDC34 MORN1 DNAAF9 ZIC5 TUT4 PLBD1 AIRE LGI2 A1BG EDF1
STOX1 FAM162B LIME1 NDST2 WDSUB1 NUDT16L1 PYGL EMP2 SPRED2 CARD9 CSF2 GTSE1 WWC3 PPP1R1A MAP3K12 GAA CGB3 DAGLB CALY NMT1 ASTL CPEB1 PLD4 CDHR2 CD7
METTL24 SLC6A18 THAP7 HSPE1-MOB4 TMEM253 GPR137 TMEM65 TMEM150C ANKRD65 CDHR1 RAB3B CGB8 KAT2B EIF6 TNRC6C PIGU TMEM115 TTC34 KIF11 IDE SEMA7A RTN2 ABHD17A TMEM238 FZD4
ATP2B3 COX6A2 CAMSAP1 SVBP HDGFL3 TMEM132C MIDN WASHC1 LRCOL1 PTPN9 GPR3 NME6 FLYWCH2 CHST13 PHLPP2 CYP26B1 RRAD SAP30L ERVMER34-1 CASTOR1 RTL8B SETD1B CLSTN2 NUBP2 BTBD1
APOE TRAF3 NRG4 TMEM266 STC2 MFNG LGALS9C ZP4 SNX5 OLA1 RNF19B CCDC92B SLC25A21 ISY1-RAB43 OTOP1 ZNF783 KIF25 EPS8L3 CAMK2G IRX1 USF3 TBC1D3I CDRT15L2 TMCC1 RGPD6

Link: https://ncbi.nlm.nih.gov/gene/7020
